microRNA set: MICAL2
Species: Homo sapiens
Database: miEAA, NPInter mature

microRNAs (6):
hsa-miR-193b-3p, hsa-miR-891a-5p, hsa-miR-3149, hsa-miR-193a-3p, hsa-miR-1253, hsa-miR-335-3p
